positive regulation of cardiac muscle cell proliferation
Homo sapiens, Harmonizome dataset GO Biological Process Annotations

Any process that activates or increases the frequency, rate or extent of cardiac muscle cell proliferation. (Gene Ontology, GO_0060045)

Link: http://amigo.geneontology.org/amigo/term/GO:0060045
Set type: biological process
Association: gene-biological process associations from curated gene annotations
Measurement: association by literature curation

Genes (18):
TBX2, NOTCH1, RBPJ, FGF2, FGFR1, FGFR2, MEF2C, HEY2, FGF9, TBX5, WNT2, CDK1, ERBB4, BMP10, GATA6, GATA4, TBX20, CCNB1
